Organism: Homo sapiens
Source: miEAA, miRPathDB GO Biological process mature

microRNAs (1):
hsa-miR-133a-3p

microRNA set: positive regulation of striated muscle contraction
